H3K36me3_CD4+ CD25- CD45RO+ Memory Primary Cells
Homo sapiens, Harmonizome dataset Roadmap Epigenomics Histone Modification Site Profiles

Set type: histone modification site profile
Association: gene-histone modification site profile associations by modification of histone near gene in cell or tissue
Measurement: histone DNA-binding by ChIP-seq

Genes (75):
LOC100129034, MIR643, ZNF350, MIR142, MIR222, SNORD83A, MYG1, MRPL46, SNORD97, MIR374C, MIR4485, SNORA10, SNORA72, PIK3C2B, AGER, SNORA77, SEPSECS, SNORA70G, ANKRD42, MIR374A, MIR3714, SNORD4A, PMS2CL, SNORD121A, SNORD69,
MRPS11, SNORA62, SNORD22, MIR374B, SNORA69, MIR4698, SNORD116-14, DYRK1B, MIR4709, HNRNPA1, MIR4305, CYCSP52, SNORD5, MIR1207, GVINP1, MIR545, SNORD31, ZSCAN16, MIR1322, NBPF10, CEACAM21, PARVB, CTRL, PRKD3, TIMM8B,
SNORD91B, SNORD11B, SNORD94, IMPACT, ZNF577, MRPL15, B2M, USPL1, IMP4, SNORA68, SNORD101, MIR3942, PIK3IP1, HNRNPA1P10, SNORA8, MIR4657, MCM9, MIR30E, MIRLET7F1, SDHD, SNORA53, SNORD30, MIR421, SNORD15B, MIR133A1
